Organism: Homo sapiens
Source: Enrichr library PFOCR Pathways 2023
Set type: genes read from a pathway figure of a published paper
Resource: https://pfocr.wikipathways.org/

Genes (9):
- RICTOR (RPTOR independent companion of MTOR complex 2)
- MTOR (mechanistic target of rapamycin kinase)
- PDK1 (pyruvate dehydrogenase kinase 1)
- TSC2 (TSC complex subunit 2)
- EEF2K (eukaryotic elongation factor 2 kinase)
- EEF2 (eukaryotic translation elongation factor 2)
- TSC1 (TSC complex subunit 1)
- BDNF (brain derived neurotrophic factor)
- RHEB (Ras homolog, mTORC1 binding)

Gene set: PMC3821994 F1
Study: PMC3821994
